# fn1

Organism: Homo sapiens
Source: Harmonizome dataset GeneRIF Biological Term Annotations
Set type: biological term
Association: gene-biological term associations from literature-supported statements describing functions of genes
Measurement: association by literature curation

fibronectin 1. This gene encodes fibronectin, a glycoprotein present in a soluble dimeric form in plasma, and in a dimeric or multimeric form at the cell surface and in extracellular matrix. Fibronectin is involved in cell adhesion and migration processes including embryogenesis, wound healing, blood coagulation, host defense, and metastasis. The gene has three regions subject to alternative splicing, with the potential to produce 20 different transcript variants. However, the full-length nature of some variants has not been determined. [provided by RefSeq, Jul 2008] (NCBI Entrez Gene Database, 2335)

Genes (14):
- CDKN2B-AS1 (CDKN2B and CDKN2A antisense cis and trans regulatory RNA 1)
- COL1A1 (collagen type I alpha 1 chain)
- COL1A2 (collagen type I alpha 2 chain)
- FN1 (fibronectin 1)
- IL33 (interleukin 33)
- IL33R (interleukin 33 receptor)
- ITGA4 (integrin subunit alpha 4)
- MIR204 (microRNA 204)
- NCAM1 (neural cell adhesion molecule 1)
- PDLIM3 (PDZ and LIM domain 3)
- POSTN (periostin)
- SERPINA1 (serpin family A member 1)
- THY1 (Thy-1 cell surface antigen)
- WNT4 (Wnt family member 4)
